GO term: proline:proton symporter activity
Species: Canis lupus familiaris
Database: Gene Ontology annotations
Description: Enables the transfer of a solute or solutes from one side of a membrane to the other according to the reaction: proline(out) + H+(out) = proline(in) + H+(in).
Identifier: GO:0005297
Parent terms: is a amino acid:proton symporter activity; is a carboxylic acid transmembrane transporter activity
Aspect: molecular function
Evidence codes: IEA electronic annotation

Genes annotated directly (1):
- SLC36A2 (solute carrier family 36 member 2): enables, IEA
